# GOBP_MITOTIC_G1_S_TRANSITION_CHECKPOINT_SIGNALING

Organism: Mus musculus
Source: MSigDB 2026.2.Mm, GO biological process

mitotic G1/S transition checkpoint signaling

Members (16):
Ccnd1, Cdkn1a, Dgkz, Fbxo31, Gigyf2, Muc1, Plk3, Prkdc, Rfwd3, Rpa2, Rps27l, Sde2, Trex1, Triap1, Trp53, Wac

Exact source: GO:0044819
